Gene set: squamous cell carcinoma
Species: Homo sapiens
Database: Harmonizome dataset DISEASES Text-mining Gene-Disease Association Evidence Scores
Description: A carcinoma that derives_from squamous epithelial cells. (Human Disease Ontology, DOID_1749)
Set type: disease
Association: gene-disease associations from automated text-mining of biomedical literature
Measurement: association by text-mining

Genes (1392):
TP53 EGFR CDKN2A CDH1 CCND1 PCNA PTGS2 CA9 SMUG1 IVL KRT5 HRAS CD44 PDPN MMP2 KRT19 VEGFC MMP9 ERBB2 AKT1 KRT7 KRT14 ENO2 GSTM1 BAX
CASP3 CD6 FHIT BIRC5 CYP1A1 SERPINB3 CDKN1A STAT3 PIK3CA SERPINB1 MMP8 PTHLH GP5 GSTP1 CD34 GSTT4 GSTT1 VEGFA NKX2-1 KRAS NAA10 FOXO4 GSTA1 NRAS GSTA3
GSTA2 GSTA4 MDM2 ZNF135 CTTN MKI67 PTEN TYMS XRCC1 KRT4 KRT8 HIF1A MMP1 MTOR FN1 ADH1B CCNB1 KLK7 TGFB1 PLCE1 ERCC1 MIR21 ALDH2 MET BCL2
KRT20 ANXA5 KRT13 PLAU NAPSA MMP7 TYMP BCL2L1 GP6 RASSF1 PYM1 SYP TERT SLC2A1 IL2 ANXA1 SOX2 CASP8 HBA1 DSG3 HBA2 CYP2E1 KRT17 FGF4 CD4
JUN KRT10 SERPINB4 CDK4 NOTCH1 FGFBP1 FSCN1 MIB1 S100A2 PTGER4 ERCC2 ALK ERBB3 BMI1 RARB DSC2 TNC IGF1R OGFR CD68 NBL1 IRX2 NCAM1 TMPRSS11E BSG
KRT15 TP63 CDH2 TIMP2 CDKN1B CSTA FSCN3 MMP3 FASLG LTO1 MLH1 NIPBL TGM3 SRC CDK2 S100A7 SPRR3 CHGA DAPK1 FSCN2 SMAD4 MMP14 SFN CTNNB1 TGFBR2
SKP2 MUC1 ANXA2 SDC1 S100A4 LY6K CCR7 MIR31 ERBB4 TBX1 TNF RB1 GALR1 NUTM1 ABCG2 SCN10A FOXP3 PARP1 DNTT ANKRD11 FGF2 IL6 CCNA1 UMPS CASP9
F8 MAGEA3 SKOR2 STOML2 CYP1B1 TIMP1 SPP1 MCM7 FADD IFNA1 EPCAM S100A9 CNN1 MMP10 HPGDS HLA-A TNFSF10 SLC7A5 MCM2 FOS DELEC1 DPYD CDK6 SLC10A3 AREG
MMP13 CLDN7 CDC25B TAP1 EIF4E XRCC3 HDAC9 CXCL8 SLC52A3 ZHX2 PKP1 MAGEA1 HLA-C PROM1 CRNN DDR2 NFKBIA LGALS7B CXCL14 HLA-B DNMT3B IGFBP3 TIMP3 EIF2AK3 CTSL
TRIM29 BIRC2 SMAD2 CDH13 JUP LYPD3 HPD S100A14 CDC25C PLG APP FGFR1 XPC CXCL12 CSF2 ATM FAM168A HGF KRT18 FGFR2 HSPA4 EZH2 GRP CTSB ALB
ELP1 TAGLN MSH2 TGFBR1 DSP KITLG SOD2 S100A8 PTCH1 CLEC2A LAMC2 GALR2 CD82 STAT1 ATP6V1C1 FLT1 EBAG9 B3GAT1 HSP90AA1 EZR IFNA2 TAPBP PRDX1 MAU2 UPK3A
SART1 OGG1 LRIG1 KDR PHF2 CALB2 MIR203A RUNX3 EML4 LY6D IFNA17 GAPDH MYC GSTM3 WNT5A ABCB1 CLPTM1L ESR1 DSC3 ERCC4 B4GALT5 RAD51 ANO1 IL1A MIR25
RARS1 MC1R CAV1 TWIST1 CCL19 XPA PTH FGF3 IFNA21 ETS1 MTHFR EPHA2 MIR184 GLE1 LGALS1 LYVE1 EREG MIR100 FGF1 CD27 CRABP2 SRSF1 PSMB4 TFRC ABCC3
CDKN2B PGR YAP1 MAPK3 PDCD4 FLT4 MICA SRY ING3 CAT FLG PPIG COL7A1 MIR146A MAGEA4 ITGA3 GLI1 ITGA6 SHH PXN DHFR RIOX2 LONP1 BIRC3 NANOG
CLDN4 DSG1 TGM1 GZMB CTSD ITGB4 MIR137 DNMT1 THBD CTAG2 MUC4 COXFA4L3 IGF2 KRT1 CTSS PPFIA1 ING2 IRX1 ALPG H2AX LOX MAGEC1 CDC42 PDLIM7 ALPP
ENG AFP RRM2B ALPL LAMB2 MYCL SAGE1 YES1 RELA PLK1 LORICRIN TP73 SNAI2 H3-3B H3-3A MSN GADD45A CYP2A6 DSG2 CDH3 CYP2D7 KRT16 S100P XIAP CD79A
CYP2D6 KLF4 H3-7 TOP1 FERMT1 KLRK1 ZEB1 ENDOG KIF2A FABP5 HOXC6 FOLR1 IL2RA EPHB4 BRD4 FOLR2 MOCS2 SLC5A7 CDX2 TF ONECUT3 MAML2 RPS6 DCUN1D1 VOPP1
CDC25A WNT1 ATF3 MAPK8 LGALS3 EIF4EBP1 BLOC1S4 MTA1 UBE2Q2 SSR3 SPINK7 DAP CDK1 CLDN1 ILK MIR133B IGF1 LGALS7 FOSL1 ICAM1 SASH1 POSTN MDK MMP11 LAMB3
WNT2 NGFR ACTG1 WEE1 RDX CCL23 VDR GPX1 MIR145 NME2 HPSE PIN1 CENPF CD24 TP53BP2 TSPO ING1 CCN1 SCRT1 EGR1 HNRNPC VSNL1 CRP CIP2A TPX2
RECK MTAP ODC1 SERPINB6 SULT2B1 MAGED4B MAGED4 FAT1 PDYN RAC1 SHANK2 MLANA PTER SPRR1B MIR363 ING5 ID1 S100A6 ACTB THBS1 TTK HNRNPDL AHR APOLD1 HELLS
HOXB7 NAT2 AURKB MUC2 IL1B ZNF510 SFXN3 ASB6 MCM5 ETV4 SLPI RRM1 DUSP6 EDNRB BRCA1 ENO1 GPX4 CXCR4 CHEK1 MMAB CD163 MMP21 AKR1B10 RALA EPC2
GJB2 SLC45A2 MUC5B TKTL1 AKAP12 CSH1 CD5 FGFR4 BRCA2 UBE2H NQO1 SPRR1A MVP ADAM5 MRPS27 MIR223 RNF145 FLACC1 RAPGEFL1 SRSF8 MIR1244-1 VANGL1 HNRNPA2B1 HSP90B1 WASL
ACP3 TMEFF2 HOXD10 NOTCH2 IFI16 NDRG1 MAPK14 COL18A1 NOTCH2NLA MTDH RAC3 LOXL2 MYEOV CD86 DICER1 CCND2 ADH4 KRT33A SEBOX RBP1 AQP3 CSH2 PA2G4 GPX5 GRHL3
CCN2 SMAD3 TP53BP1 DEFB4A KCP FBXW7 MYOG PSMB10 MIR210 LRIG2 EPHX1 GMNN DDX39A LCK FOXM1 ERCC5 ALOX12 FGFR3 CCNL1 CHFR CYLD ROS1 ZNF189 DROSHA MMP26
RNASEH2A PRKDC CXCR2 SMAD7 CDC6 BTC BECN1 BAG1 CALCA TFPI2 ZNF35 AXIN1 ZEB2 NNMT JPT1 CDK2AP1 LDOC1 SDC2 NDUFA13 EPS8 STMN1 CMA1 FANCA RAP1GAP EPOR
PAX1 VPS11 TG MT1G ALDH1A1 STK11 RALGDS ITGB6 TNS1 APAF1 EIF4B PFN2 DIABLO HP FGF7 SNAI1 SERPINE1 THBS2 NFE2L2 CEP55 HPR DKKL1 HMGB1 RPS6KB1 CASP7
MIR214 RBMS3 IFITM1 YBX1 STAT5A CTLA4 TMEM11 SEPTIN9 TRIM23 MTBP CELSR3 CTRL MCRIP2 FUT4 TPBG FASN MGMT BIRC7 PTGES MIR98 GLI2 KIF5B CD151 LEFTY1 SFRP2
ADK CADM1 PPIA RASSF3 ATG9A NAE1 NAA35 F2 H4C3 H4C2 H4C1 H4C6 H4C5 H4C4 H4C12 H4C11 H4C9 H4C8 H4C15 RACK1 DEFB1 ANXA8L1 H4C14 TATDN2 DMAC1
H4C13 FGF12 BAGE3 H4C16 COL4A1 HOXA9 TUBB4B CD109 PLCG1 CXCL1 TLR9 MCM3 C1QBP CD80 FAT2 WWOX LGALS8 FLNA LRIG3 HIC1 PLAAT4 KEAP1 PRF1 CD83 EIF4G1
DIRAS1 GJA1 DLEC1 B2M TCF21 NME3 TNFRSF10B CD69 AMACR GAL SYF2 METTL21A TEK ZNF254 HOPX PKP4 EEF1A1 HMOX1 SPHK1 BCAM DCN GNG7 TFG CRTC1 MAP4
MRPL11 CARD6 MAP2 ST14 RAB30 RARG PTPN11 FOXN1 LIMK1 TLN1 TPM4 TXN SLC31A1 NDUFAF2 IGF2BP3 VIM JAK2 NES HBEGF RAB25 OAZ1 NME1-NME2 HOXD9 LCN2 RRAS2
AXIN2 ULK1 SENP5 TXNRD1 BAGE2 BRINP2 RAE1 RAP1B SP1 PTPRC MAL CTNND1 WT1 SIK1 ROBO1 CNIH1 CRADD UNC5CL HOXA13 CASP4 CHKA RET AK6 TNRC6C BLMH
SCEL WIF1 NOL4 DES BRDT CYP1A2 PTPRD CARNS1 CXCL9 ZNF18 NUP37 MIA2 CTSV SERPINB13 GAGE1 PNRC1 CCR6 RPS6KA5 SIRT3 MIF AURKA RIPK1 CCR5 HDAC1 USP22
LGR4 AKAP13 WNT11 GPS1 RBP2 TLR4 GIT1 MFHAS1 ECRG4 SEMA3B ADAM17 VWF HOXA2 MAN1A1 ELAVL1 RAP1A HMX2 CTSO IFIT2 MIR148B AIFM1 PTGS1 CT45A1 GPS2 FRMD6
CD9 LYZ MMP12 KLK10 CA5BP1 FOXE1 NUMB SERPINB12 ANXA8 PTPN12 HMGA2 NECTIN1 CACNA2D2 MAP1LC3B NMU SKP1 ISG15 MMP19 RPL18A PIP PEDS1-UBE2V1 PEDS1 MRPL21 NME1 CEACAM5
CTSG IL19 AGO2 GPRC5A YIF1A HOXA11 MB ADH7 UBE2M ITGAV TMPRSS11A IRF1 CKAP2L FANCE CYGB MAP3K3 S100A11 CFL1 AR BUB1B IL10 RRM2 RASD1 CDH16 UBE2S
BCL2L11 PKM PLGRKT DNAH8 PDGFRA CXADR MYO18A IRX3 GAGE12I TERF1 MECOM NME4 PCSK9 GPC3 DKK3 ACCS LIMD1 OCA2 ATP2A3 TFAP2A REL AGR2 KRT76 CD46 MIR107
AMFR EMP1 SSX4 EIF5A SSX4B YWHAZ TYR CRIP1 CERS1 CALR MIR17 IGF2R FAXDC2 TEP1 UNC13C AKR1C3 PIDD1 ANKRA2 NOTCH4 HOXC8 CBL ITGB1 HNRNPK CIB2 ARHGAP21
IL7R DNASE2 STC1 SH3GL2 HOXC9 CACNA2D3 MAGEA10 DGCR8 PI3 BMP2 RPS27 MYOD1 ST3GAL1 CCDC102B PMAIP1 PER1 P4HA2 MIR222 ADAM8 MSLN C3orf18 TLR7 UBAC2 DNAJC9 DMRT3
FEV RPL15 FURIN ALCAM TMEM115 HLA-G FANCC CTCFL SERPINH1 MMP25 CRYZ HSD17B12 CREB1 SERTAD1 DSPP JAG1 CXCL10 BPIFB2 DPAGT1 SLC2A13 HSPH1 NCR1 BCAR1 GDF15 HHAT
CUTA SFRP4 MUC6 SOX4 KIT DVL3 HIPK2 TNFRSF1A MAML1 POLK THSD1 IDO1 KIF1A HOXC5 SULF1 TNK2 IRX4 LTF CLEC4C MCM8 KPNB1 CD276 LDHA KLF10 SPRR2A
IFI44 KNG1 SPRY4 PIAS3 SIRT1 GZMM UBE2F TUBB CP TNFRSF1B STYK1 SLIT3 TENM1 CSMD1 TGIF1 FANCD2 CCL2 XRCC6 CFAP251 NRP1 NFKB1 CTTNBP2NL ARHGDIA RCC1 FAM135B
TFE3 ALOX5 S100A1 SAP30 CKS2 TUBA1A FLOT1 LOXL4 JPH4 RALB PCSK6 AXL KCNMB3 ADH1A CDAN1 SCGB1D1 CD55 CLDN3 REEP5 FETUB NEIL1 BMP4 CCNH MAN1A2 CHRNA5
EEF2 FTL ARHGEF18 JAG2 KDM4A PTPA NTRK2 SPA17 ALDH3A1 IFT122 STOML1 MIR19A EVA1A CCND3 DND1 JAK1 TRAPPC10 APC XAGE1B CA12 ITGA5 LIG4 ZNF396 GFAP CCL21
SLC25A1 KIAA1217 CALD1 GBP6 TRAF3 S100A3 RASSF5 SMURF2 HOXC12 GATA3 LRP1B INSR VPS35L SLC16A4 MEGF6 EPHA1 HNF4A ABCC10 FGFRL1 SERPINB2 CSF3 HLA-E CSN1S1 TFDP2 ING4
IGFBP2 C17orf75 MALL NYNRIN RFC4 PTTG1 CCL20 AVP STIP1 FYN ST6GAL1 MANF UPK1B CTAGE1 MIRLET7D TCEA1 TGFB2 PTPRCAP G3BP1 PAX8 GPI PTN PLCL2 CD40 ECM1
XRCC2 CTSK SETD1A MTUS1 USP37 NXF2B NXF2 EFNB2 TNFSF9 CDC20 ABCC4 TMED5 SHMT1 CAMKK1 DOCK10 CFLAR PIK3AP1 TXNL1 MIR221 SULT1A1 FGF10 HSPD1 KLF5 CXCR3 PDGFD
E2F5 GSTM2 ESR2 AKT2 RPP40 DNM2 MAPK9 MPDU1 SFRP1 HPX PERP VSIR RAD51C DHRS4 SSNA1 ABO RGS1 SUV39H2 PRRC2A KLK3 HSD17B8 DCXR EMP3 MIR26B LHX6
EPB41 EPHB1 IL4 EDN1 CCNE1 ANXA10 KRT81 ADGRL1 RFC2 SKIL INHBA PCSK7 EIF4A2 SOX6 UCA1 DNMT3A SYCP2 MIR191 RXRA GCC1 HOXD11 MDM4 PARP16 BPIFA1 ATG5
RBM28 HDAC2 TOM1L1 CCL22 CYP2A13 DKK1 HOXC4 ELMO2 COPS5 RSRC2 INHA KPNA2 ITGAM CLEC1B ZNF195 MUC7 DEK ELANE PRTFDC1 ELF3 PLCD1 IRS1 CD247 CCL27 MAP3K21
MAPK1 ROCK1 ATRN CASP14 PGAM1 RECQL MIR10B HES7 HSPB1 TP53INP1 ANGPT2 TSPAN18 ABCC1 ANG MARCHF2 XRCC5 FTH1 TGFB3 MKRN1 PRRX2 GATAD2B LGTN MFSD1 ITGA2 ACP6
LRRC26 LTA PDS5B CTNND2 GOSR1 TRAF6 SERPIND1 KSR2 PLSCR3 ACTN4 LUZP4 NSD3 PRP4K SLC3A2 DHDH TCEAL1 TGM2 CA1 FOXN3 CSPG5 MTR GRPR TRPV2 RNF24 NUCLEOLIN
GTF2H3 EEF1A1P6 SLC17A5 EFNA1 MIR186 EPB41L3 PARD3 JAK3 PRUNE1 SMO HRK TLK1 SNIP1 ALS2CL TYRO3 IBSP MAGEA12 FANCF CASP10 OVCA2 PEBP1 SPINT1 TJP1 SLC16A11 HOXA1
GSR ARHGEF16 CD207 RIC1 CXCL5 ROCK2 GPR87 ATP12A HCK TLE1 PISD TMEM98 SLC4A1AP ANKK1 PDIA2 ARHGAP32 SKA1 CCT2 TRHDE FEN1 DUSP3 PSG9 UPF1 TFEB LPIN1
FBXO11 SFRP5 FUT3 DNASE1L3 PTPRE RREB1 HNMT SSX1 SELENBP1 CCN5 THBS4 PML NECTIN2 POMP STX8 GH2 POLL HSPE1 CBLIF CD99 TMSB10 PDIA3 OSCAR MKKS SMARCB1
FZD1 NR4A2 YARS1 CR2 ASPH MAEA DAXX ARID1A PAX2 SS18 EWSR1 CA3 CASP6 MAP2K1 GGT2P NDUFS3 MSH6
